microRNA set: regulation of heart rate by chemical signal
Species: Homo sapiens
Database: miEAA, miRPathDB GO Biological process mature

microRNAs (4):
- hsa-miR-133a-3p
- hsa-miR-6783-5p
- hsa-miR-708-5p
- hsa-miR-6825-5p
